# SNU-C1

Organism: Homo sapiens
Source: Enrichr library DepMap WG CRISPR Screens Sanger CellLines 2019
Set type: genes whose CRISPR knockout reduces the fitness of a cancer cell line
Resource: https://depmap.org/

Genes (283):
NAMPT, PDCL2, EIF4G2, MAP3K2, CDK2, IFNA2, ERI2, UBA5, PRKACA, SLC7A1, FPGS, TCERG1, MROH6, SART1, MBTPS1, RWDD2B, CETN3, RICTOR, FGFR1OP2, EAPP, C1orf87, ARHGAP11B, PLA2G10, STK40, PCMTD2,
LCE2B, SNX25, INTS5, EIF4G1, SKP2, DNMT1, XRCC2, RASA4B, MED19, IFNGR1, G3BP2, WAC, GART, GNAQ, MIX23, GTF2H4, TYMS, NIT2, MAP3K7, UBE2N, NXF1, SGF29, BAG4, ARHGAP11A, MRPL11,
NMT1, ELMOD2, SNRNP48, MTFMT, TCEAL7, NOTCH2NLA, ZNF69, ANGPTL3, ITM2B, SKAP2, CHKA, ZC3H18, GCNT3, HK2, CYCS, FAM50A, TAS2R43, HSDL2, ZC3H12C, ZNF728, NUP42, MRPL42, FAM25A, KLF5, PCBD1,
ERLIN1, USP7, POTEF, PALS2, PRAMEF11, NXF2, DNLZ, METTL18, MSMO1, ATP5ME, E4F1, CIMAP3, VPS52, SNX1, PIK3CA, TRPM7, NT5C1B-RDH14, EFR3A, PIK3R4, WNK1, SELENOK, IQGAP1, GTF2IRD2, CENATAC, CCZ1B,
GTF2IRD2B, DEFB125, NPEPPS, HNRNPA1L2, TOMM7, RFK, SUCLA2, CTPS1, KERA, TMSB4Y, ROMO1, TM9SF3, FBXL3, SPANXA2, HGF, PHGR1, GTF2H2, ARL4A, GFPT1, OSBPL2, BKGD, VCF2, MBTPS2, KMT5B, GNB1L,
TUBB4B, RPL29, SNX16, SRSF6, CHD1, VN1R1, ARSK, AGTPBP1, FTH1, ZNF669, STN1, SMIM19, MRPL43, TAF6L, MRPL16, FNTB, DHPS, EIF3H, CCNB1, ATF2, IKBKG, ZCWPW2, SASS6, EPC2, BTAF1,
FAM177B, SOCS5, CFLAR, MNAT1, ARNT, NMNAT1, PLCZ1, POT1, HNF4A, TAF1D, RPAIN, MVD, PTBP1, CTAG1A, ARID2, STX4, MTAP, ARHGEF35, CTNNB1, SUZ12, TRAF7, ZNHIT6, GOLGA6B, ACIN1, ZNF429,
HIRA, KCTD9, GPX4, ETS2, PPP6R3, CSNK2A1, LYSET, SCAP, REDIC1, IGF1R, LSM12, NDUFA5, COX7C, FCRL4, FBXO11, PSG2, INTS12, UBE3A, TRIM48, ZRSR2, SLC1A2, CD46, HPR, UFC1, YEATS4,
CCDC66, MCL1, MED12, FMC1-LUC7L2, FCGR1A, SNAP23, GPR34, DEFB129, DEFB128, KRTAP9-2, CCP110, ACAT1, C9orf85, FAIM, WFDC9, BLTP3B, HNRNPM, CFHR3, SLC4A7, ZNF143, MTNAP1, TADA2B, FDFT1, KLHL41, PPARG,
AP1G1, WDR93, ZNF57, ARPC2, CARS2, CCT6B, HUWE1, ST13, ATP5F1B, CXXC1, VPS36, OGA, IQCB1, DNM1L, OCIAD1, NASP, ADH5, BSPH1, PLA2G4D, ARMCX6, ELP5, CDK6, WDR74, PCDHA12, H2BC21,
EMC7, TAS2R46, LEMD2, CD44, PTMA, BLTP1, LPAR6, BMPR1A, GYPE, MTHFD1, ERCC6-PGBD3, ZNF721, CMC2, RPRD1A, PICALM, TRIB1, RAB10, POGLUT2, CCNC, QRSL1, BRD7, MLST8, LRRC37A3, WDR46, RPL39L,
CDX2, TOX4, FDPS, PPP1R15B, MCOLN3, IL18, WFDC11, H3C15
